COLON
Homo sapiens, Enrichr library TISSUES Experimental 2025

Set type: genes or proteins expressed in a tissue or cell type
Resource: https://tissues.jensenlab.org/Search

Genes (932):
MALL MSANTD1 NKAIN2 IFNE USP17L15 PIWIL3 KLHL12 DISP3 BTG1 FBXO11 GRAPL HNRNPK ADAM29 ALLC RPS19 RNASE4 XRCC6 RANBP17 WNT16 SIVA1 MCIDAS MPO TMEM266 TIGD3 SLC22A11
STRC GLT6D1 SMNDC1 KRT12 UBE2U ADAD1 DCST1 TLX3 NKX3-2 MYB XKRX SARAF PCDHA6 OR8K1 PDLIM7 TMEM233 SLC4A9 ZNF71 GCNT4 VWA3A MAGEB10 CIMIP2A NEXMIF MCF2 LYSET
UHMK1 ATOH7 UBE2QL1 SUPT6H IGSF8 HADHA SMOC1 NLRP8 DRD1 MTIF3 SLC6A5 ENTPD8 WEE2 ITGA5 DISC1 IGDCC3 TTC16 ANKRD30A RTL4 CDC42SE1 UNC93A EFCAB6 NEK9 USH1G AGTR2
SLC6A15 KLRG2 H4C7 ATL3 CDH20 ELF3 UPK1A NPVF ZNF664 MN1 MEIOB OTP MOAP1 RPL7 AAGAB KRT1 TRPM7 PSPC1 ZBED2 RASGEF1C CHI3L2 CFAP47 UTS2B EXD1 HEATR9
OR51M1 BAZ2B TNS1 MCCD1 B4GALNT2 FBXL13 ATP8B3 GARIN4 TMEM26 MORC3 ACAD9 CLIC1 GCSAML TSPAN32 SORBS1 NXPH1 GLI2 KHDC3L KIAA2012 NHSL3 ZNF683 DNAH10 ANKRD34B UNC13B KRT78
SIGLECL1 IRX1 TMEM129 NUMA1 ARHGAP12 TMPRSS11B GARIN1B ADGRG4 KRT26 RBL2 FAM9B SELENBP1 CNBD2 TDRD12 TAAR1 TRAM1L1 A2M ZFP91 TMEM207 ALKBH7 PCDH8 PIGF CAPN2 HLA-B VIM
REEP2 STX18 DAPL1 OR9K2 LRIT3 NCKAP1 IZUMO2 SLC52A1 LYZL1 MS4A5 DLX4 CBY1 FGA SQOR CEBPZOS APOH KANK4 RSPH10B CCDC150 SPINK4 C1R COL19A1 SMTNL1 SSMEM1 P2RX2
BIRC7 ABCF1 TOP2B GSX1 VIPR1 GPR88 ADGRG3 CLXN GRIK1 USP17L10 SRRM3 GLIPR1L2 ABCG8 TAF1L ACSF2 BACH2 SYCE3 HTR1A CRIP3 INS-IGF2 WNT7B HSPA9 RPSA CD52 NR2C1
TNRC6B NOL7 FSTL4 PUM1 DSG2 OR4X2 HMG20B GGN KCNJ6 COL6A3 GRM7 DACT2 CORO7-PAM16 WDR41 NOX4 TMIGD1 CAMK1G CALY TRAP1 DCAF8L1 LAP3 CSRNP3 MKX PRRG3 ECRG4
FPR2 TAGLN2 PRMT8 PCDH17 EIF2S3B POLR2L NEK10 CHRNA1 TTC38 ETS1 DDAH2 DLX3 DSTN CCDC160 GDF5 METTL21C SH2D5 HARS1 XRN2 BEND4 TENM1 PCTP KRT77 TAS1R1 SIRT6
ZEB2 UQCRFS1 KCNIP1 COLEC10 DYNC1LI2 CAMK2N2 BMP2 DEFB118 KIAA0319 BARHL1 AMPH DIRAS2 LRFN2 SPINK13 FXYD5 ATP1B4 LRRC72 EFCAB10 ZBTB7C GJD2 KY SLMAP GUCA1B UQCRC1 KCTD8
GFAP CYFIP1 DES JPH3 FAM78B USF2 TMEM167B RAB41 MCAM CANX POPDC3 TERB2 ZNF530 NOL4 ANKS4B DYNLT5 MINAR2 DDR1 DCTN1 MROH2A HNRNPM PLET1 TH FJX1 TDRD1
MRPL46 TUFM WDR83OS PCDHB10 TRIML2 KASH5 LHX6 SRRM4 EIF3CL NLRP13 PPARG SIM2 ATXN7L2 ATN1 ANGPTL3 DUSP19 CRH GPC2 FFAR3 POLE4 LCA5 EFCAB3 STAC2 MYPN AMDHD1
DCAF5 CEACAM4 GTF2H2C NARS1 ENAM HESX1 FLOT1 EIF5B USP17L20 PLSCR5 SNX13 C4B SYNPO2L STRBP RPL13A ZNF488 UQCRC2 DLGAP2 OR4C16 ATP5PD SLITRK5 GARIN6 KCNJ10 VOPP1 DROSHA
POMP GPR139 AP1G1 HTR1E ADIG VPS37D P4HB KIRREL3 DACH2 SYT6 CUX2 NCAPH2 MPPED2 PKD2L1 CHRNA4 PLEKHD1 DNM2 JOSD2 BEGAIN CARD14 KRT25 GPR152 PRR36 ODAD1 PCDHB12
RUVBL2 FBXO32 CFAP157 TCF23 GASK1A ZNF207 RFESD FABP5 RAET1E MIER3 HSP90AB1 BAAT ZFP42 PHGR1 CREG1 AMIGO3 MRFAP1 ZNF497 ABCG4 TNFSF4 ADAMTSL2 LYZL2 MDH2 CDH17 HBZ
KRT32 GTF3C6 AKAIN1 CCR9 ATP6V0E1 GPR3 NEUROG2 ARRDC4 GATA4 VASH2 KCNG2 PRR30 SYNM PRR7 MAGEA11 KLK10 GPR45 FUBP3 SYCP2L KRTAP23-1 BANF2 AJAP1 TMEM14B ANTXR1 ZMYND10
CCDC47 C1QTNF2 HAP1 NDUFC1 NHLH1 GNA13 LRAT KRT5 ZGLP1 USP17L21 QARS1 GSR ATXN3L NUP210L KIF25 LLPH F13A1 C8B LAMP5 GALNT5 CCDC15 EPB41 AGRP NLRC4 ZNF667
MARCHF10 NPM1 RRP36 ZNF569 FAM216B SIL1 MYF6 PRDM14 RPS18 HNRNPA3 RSPO1 PPEF2 IER3 PRDX1 DBX1 CLDN8 ACO2 RNF19B INSYN2B SCAND3 GEMIN7 LEO1 SHROOM2 NT5DC4 KCNJ15
PSG3 CFAP299 OR6K3 OVCH1 KLHDC8A TMPRSS12 TMEM17 TMEM132C LTB SAXO5 ARV1 KLF10 SMCO3 IL13 RAPSN DMRTA1 ANKUB1 OR51G1 CCDC136 VHL CRTAM ITGB3 APOL5 KRT37 LDHC
DDI1 FILIP1L UCP3 MCMDC2 THSD7B SPMIP8 FAM131C URI1 SLC52A2 CIPC GSG1L VEGFB ROPN1L TG ACOT6 ECH1 TMPRSS9 AOC1 OAZ1 S100A5 SLC35F4 C4A COL20A1 ITPRIPL1 EDA
SLC35F3 ZNF474 TNXB CNTF SPTBN1 EVX2 MTUS2 SPX PHEX DSCAML1 TFDP2 IP6K3 CCDC198 KRTAP8-1 GDF10 EN1 TMSB10 CNN3 RRBP1 C1QTNF4 LTB4R2 HTR1D CNTNAP3B TMEM167A PCDHB4
LRRC73 BSPH1 CECR2 PRSS37 FGG TRPM1 SLC22A25 FBXL5 CENPN OR6P1 DEFB131A PLPP2 HNRNPA1L2 RTP3 PLA2G5 RHBDL2 ABHD2 MTERF4 VWC2 UBQLNL LYPD2 MPEG1 CABP7 MSH4 TMEM252
CST9 NMNAT2 SLC25A38 TCP11X2 KCNC3 AIRE FARSB CD1B ADAM30 DNAJC13 KRT2 LEKR1 ASTL KRT6A ERCC3 PARP3 DHH EDAR LEPROTL1 PPIB PPEF1 RNF17 CLEC4C OTOP3 ENHO
EFCAB12 PXT1 STC1 RTP5 XKR3 PGLYRP4 CAMK2N1 RTN4RL1 OPTC TMEM35B MARCHF8 EHMT1 SCN1A GPR63 XKR6 SLC10A4 EDDM3B PDXDC1 LIPC DLX2 CDH8 GPR31 AFM FITM1 GPR82
PDE11A TOGARAM2 CHST10 CLCA1 TNFSF18 ASIC2 CACNG7 PRTG APOBR SMN2 TBX20 CDHR4 MAPK8IP2 GZMH ARCN1 LYG2 DEFB115 FNDC11 PXDNL LKAAEAR1 SNRNP35 SERINC5 HAL RHBDL1 FBXW12
KIAA1549 PTH2R EEF2 MLIP DDAH1 NKPD1 FREM2 ATP5F1A LGALS4 LHX1 KARS1 CNTN6 TVP23A KHDC1 HSD17B11 TM4SF5 KRT16 BMPER KLHL31 CHST8 ECHS1 ANKRD33B VPS35 MAGEB16 CELSR3
DRC7 CACNG1 BPIFB6 SAMD15 CLPSL2 PPP1R10 IP6K2 SPDYC KIF6 TSC22D3 CD300E ACSL5 MRGPRD RASGRF1 SACK1E SGK3 IL5RA GVQW3 CCL24 EIF4A2 TMC2 BEX3 ARRDC3 MEGF11 MGAT5B
HSP90B1 INO80B RNF34 LGSN ZNF660 GABRA4 KRT27 GPR173 TSACC PSG9 KEL ZNF365 FXYD4 ZNF804A NME2 SLC30A2 F7 YWHAZ NOBOX B4GALT2 PFN4 MCF2L2 KMT2E RLN3 TMEM151A
TSNAXIP1 MPRIP RPL7L1 SHISA6 ZNF80 PGRMC2 CPA5 GJC3 EMILIN1 SCARB1 ANAPC16 MRPL36 GPR83 SLITRK2 MYH6 ZNF547 PNRC2 HERC1 CDH23 CCKAR MUC6 OR2K2 GPR21 RTRAF RPN2
GOLGB1 CDH26 ABCC12 ABRA WNT8A LRRC53 CES5A ESD ZP2 ZNF467 TPP2 DPPA2 KCNA6 GPR137C DNAAF6 NRIP3 RETNLB PJVK SMG5 PPDPF PCCA DYNLL2 NDUFA10 IRX5 LRTM1
GPSM1 HSPA1A MRAP UGDH RPN1 KRTAP3-3 PPA1 APOBEC3H DCC TBX18 PPIAL4A CALHM3 CALCR VSTM1 PADI3 NPIPA9 TBX22 SH2D1B SPANXB1 PRSS55 RPL6 FRMPD4 PSG6 SAMHD1 PPIL6
GRM5 SIRAL2 AMTN UBALD2 SLC9C1 ALOXE3 CNPY1 IL9R SLC22A14 AGBL1 BRINP2 LRRC74A DERL3 KLF4 IL36RN FZD10 BTBD10 MDC1 PTTG1IP OTOL1 SMIM15 HES3 OR51T1 IZUMO3 NUDT17
HSPA1B NPIPA2 HDX HOXD13 HAPLN4 GLYCTK EIF4E1B MT1F HNRNPA2B1 NUDC SYT5 GJD4 AOPEP WIF1 TMEM154 MRGPRE ITGB1 SLC22A24 TRIM31 TMEM101 HS3ST5 OR4C15 KRTAP24-1 NLRP7 UTP11
COPB2 ACADVL PLA2G3 RAVER2 RNF145 LGI3 GRXCR1 KRT84 PROM2 C1S SLC45A1 PAPSS2 ODAD3 FGFBP2 TMEM54 FMO1 OPRD1 FAM186A KRT13 STC2 PPP1R27 SEC23A KRT3 RETSAT ZNF66
KCNA10 PSME2 POMK C1QL2 PSMB11 SPANXN4 CCDC172 LRIT2 CNTN5 AFG3L2 ERCC5 OR2D3 FNDC8 PROKR1 LENEP CA2 PRAME CASTOR2 ANP32B MEF2D TKT VIPR2 SELENOV DHDH WFDC8
APOA5 PDCD1LG2 OR4C3 KRT19 ADAD2 CALML6 PIH1D2 USP17L18 AMZ1 GPR22 KRT6C IL20RB HBA2 OR4K1 CCIN MAGEB1 APOA1 EIF4A1 PLG KCNQ3 KRT28 KRT79 PHACTR3 CFAP251 SOFU1
TP53AIP1 PAQR9 ST13 GPR150 OR8D1 SYT8 KLHL14
